Organism: Homo sapiens
Source: Harmonizome dataset HMDB Metabolites of Enzymes
Set type: metabolite
Association: protein-metabolite associations by manual literature curation
Measurement: association by literature curation

Genes (80):
ACAP1, ASAP1, ATP10A, ATP10B, ATP10D, ATP11A, ATP11B, ATP11C, ATP8A1, ATP8A2, ATP8B1, ATP8B2, ATP8B3, ATP8B4, ATP9A, CAVIN2, INPP5D, INPPL1, PIGA, PIGB, PIGC, PIGF, PIGG, PIGH, PIGL,
PIGM, PIGN, PIGO, PIGQ, PIGS, PIGT, PIGU, PIGV, PIGW, PIGX, PIGY, PIGZ, PIK3C3, PIK3CA, PIK3CB, PIK3CD, PIK3CG, PIP4P1, PIP4P2, PISD, PITPNA, PITPNB, PITPNC1, PITPNM1, PITPNM2,
PITPNM3, PLA1A, PLCB1, PLCB2, PLCB3, PLCB4, PLCD1, PLCD3, PLCD4, PLCE1, PLCG1, PLCG2, PLCH1, PLCH2, PLCXD1, PLCXD2, PLCXD3, PLCZ1, PLEKHA8, PLSCR1, PLSCR2, PLSCR3, PLSCR4, PLSCR5, PLTP,
PREX1, PTDSS1, PTDSS2, PTEN, TPTE2

Gene list: PIP(20:4(5Z,8Z,11Z,14Z)/16:0)
Link: http://www.hmdb.ca/metabolites/HMDB10015
